Gene list: rab3gap1
Species: Homo sapiens
Database: Harmonizome dataset GeneRIF Biological Term Annotations
Description: RAB3 GTPase activating protein subunit 1 (catalytic). This gene encodes the catalytic subunit of a Rab GTPase activating protein. The encoded protein forms a heterodimer with a non-catalytic subunit to specifically regulate the activity of members of the Rab3 subfamily of small G proteins. This protein mediates the hydrolysis of GTP bound Rab3 to the GDP bound form. Mutations in this gene are associated with Warburg micro syndrome. Alternate splicing results in multiple transcript variants.[provided by RefSeq, Feb 2010] (NCBI Entrez Gene Database, 22930)
Set type: biological term
Association: gene-biological term associations from literature-supported statements describing functions of genes
Measurement: association by literature curation

Genes (4):
RAB18, RAB3GAP1, RAB3GAP2, ZNF365
